Organism: Homo sapiens
Source: Harmonizome dataset ESCAPE Omics Signatures of Genes and Proteins for Stem Cells
Set type: PubMedID
Association: gene-PubMedID associations by PubMedID of publication reporting gene signature
Measurement: association by data aggregation

Positive association (467):
SMTNL2 B4GALNT4 BCAS1 GPD2 PORCN ARHGEF39 RMND5B ECHDC2 PLXDC1 DYM IVNS1ABP COX7A1 ACSS1 MDC1 RIMKLB TMEM50A QDPR FAM8A1 IDI1 PCOLCE SEMA4A ZSWIM1 PKN3 GTF2I SORL1
QPRT ESRRB ILDR1 PIPOX BHLHE40 DHCR7 DLGAP3 REST AGTRAP TMX2 PFKP RPP25 PHAF1 ELL3 PDK3 TXNIP APOBEC3B GPT2 CYP2S1 UTF1 SNTA1 TUBB3 ZNF296 RIPK3 CAPN5
ABCC4 PDK1 FAM241B TGIF1 CLCN6 B3GNT1 USP28 RCN3 ZMYND8 SPG7 GPAT2 RTF1 RBCK1 OOEP NRM TIMM8A HOOK2 LIX1L NFKB1 COXFA4L2 MGAT4B ARMCX2 ARMCX1 KLF4 PGAP6
POLR3B FXYD6 NDRG2 ZBTB8A LDHB GBX2 NCAPD2 HCK PCK2 JADE2 PGBD5 FZD10 ANP32A NOTUM EVC EPDR1 C12orf57 SLC2A8 PPP1R1A SYCE3 PARP12 SLC17A9 GSTT2 LRP2BP LAPTM4B
BAHCC1 GNPDA1 SLC25A39 PDSS1 EIF1B DHODH LOXL2 DHRS7 ABTB1 PIGQ FAM110B TP53INP1 TRIM63 PLCD3 ACACB NOS3 GTPBP1 SLC25A1 CBFB ALPK3 TCL1A KCNK5 ICAM1 DTX1 SPRY4
SMARCD3 POMT1 POMK ETV5 ISYNA1 BCKDHA OAT SPTBN4 PHPT1 CA13 ANO9 KLF10 PLOD1 KCNH2 ACVR1B FMC1 GPRC5B VIM GFPT2 ACP6 CLSTN1 THY1 ZNF775 UBE2D1 RAP1B
ITPR3 P3H4 MKRN1 IFITM1 COBL GMPR SAP30 ARHGEF4 VASH1 FBLIM1 TMEM98 ZFP57 SPP1 PLAAT3 MFNG SOWAHC SYCE2 MYL7 GPRASP2 TRH KHDC3L C9orf152 ZBTB44 SGK1 COX6B2
GLA G2E3 NDFIP2 GLI1 CNNM2 PLCB3 ADGRE5 FGF19 BNIP3 COA5 TYRO3 RAPGEF3 ENG FBLN1 CLCN2 IL17RD SALL1 MRAS RHEBL1 UBE2T BTBD2 PLA2G1B CHAC1 ATP1A3 ASXL1
TST XRCC5 GSTA4 XRCC1 XTBD1 LRRC34 MSANTD3 MICAL1 BMP4 ALDH1B1 MUTYH POLE CPE BCAT2 CSRP2 CNP DCK TOMM7 ARRDC2 CCNG2 PCOLCE2 IER2 COASY FOXO3 HSD17B11
CDV3 EGLN3 CALCA KDELR3 PDXP GALNT12 NOTCH4 BCKDHB H2AZ2 HSF2BP SEC14L1 ACY1 MCAM SLC25A13 MZT1 CUEDC2 KMT5C E2F2 SDF2L1 PLA2G10 KANK2 CRMP1 NR0B1 IGFBP2 ALDH2
DND1 ZBTB7A HSD17B10 SAPCD2 CENPV ZNF653 CRABP1 IGSF21 HK2 LRP1 GFOD1 MMS19 FHOD3 NTN1 SLC25A36 FADS2 PDZD4 CNPY1 WASF1 SLC29A1 KLF2 FN1 GID8 TUBB2B MANBA
HK1 PIF1 RRAS STAG3 HMCES POU4F2 TMCC2 RNASEH2A ALDOC MAP6 DENND4B CDK4 CCNDBP1 TMC6 PGM2 CCND1 STK11IP SOX2 HDAC11 CMTM6 SOCS3 TCF15 SLC16A3 ESPL1 ERGIC1
RASGRP2 TDH ZC3H7B SHMT2 SNHG8 CELSR1 PAOX CCDC138 RTKN KIT CYB561 VAX2 PCGF3 NGFR CPT1A DNAJC6 DEPTOR EMP1 APLP1 TMEM256 IDH2 CDYL2 LDB1 AKAP12 AURKC
PFKL BID TCEA3 ZBTB43 KLF5 ADPRM SLC47A1 SKIC8 RPS6KA2 DDAH2 NSUN4 HARS1 KANK3 CAMK2N1 CEP131 FGF17 TULP3 DMTN ASCC1 GLI2 DIPK1B ETV4 SGPL1 MOV10 SLC12A8
ZNF7 STMN2 SUGP2 PKP3 FRY SLC7A3 FXYD1 DHTKD1 SCPEP1 HELB AMPD3 DMAC2 HEXB DENND2C TEX14 PYCARD FGF4 MYO1F AIRE LY6G6D VEGFC POU5F1 MRI1 RABEP2 BIRC2
PRELID2 SSBP4 DDB2 DUSP6 SLC18A1 NANOG SPRED2 CCDC61 A2M WSB2 TARS2 NIPSNAP1 TMEM209 GGT1 PPM1J GNG3 PTCH1 EEFSEC BTG1 SLC7A7 N4BP3 ZNF423 TRIML1 MCF2L MCM6
COMMD1 CD276 PPP1R35 SWSAP1 NUPR1 GCAT ABCG1 SPOUT1 COQ8A ZC2HC1A CSAD DDIT4 MCAT POLR3GL FBXO2 CRTAC1 INHBB ADAMTSL4 TIMP1 KLK8 FAM162A CCDC3 TM7SF3 LDHA NOXRED1
IFITM2 SPG21 TM4SF5 FBXL6 JAM2 RETSAT C16orf54 NID2 RAB4B PYCR1 DCPH1 TRIB3 RARA ACTN3 SLC11A1 ITPKA CRIPTO GINS2 MRPL24 PTK7 SLC2A3 USP11 PITPNC1 TNFSF13 NME7
STOML1 GNGT2 RPAP1 HIBADH DOCK6 STEAP1 TRPS1 FZD5 SLC27A2 PPP1R14A GLS2 TLE5 OSGEP DALRD3 PRRX2 PHC1 RAB34

Negative association (534):
AAK1, AARD, ABCB1, ABHD5, ABHD6, ACBD5, ACTA1, ACTC1, ADAM10, ADAM9, ADCY7, ADGRF5, ADGRL2, ADH1A, AGGF1, AK3, AKT1, ALAD, ALKBH8, AMOTL2, ANXA1, ANXA3, ANXA4, ANXA5, APC,
APOBEC2, APP, ARHGAP21, ARHGAP23, ARHGAP29, ARHGAP8, ARHGDIB, ARHGEF16, ARHGEF5, ARID3A, ARMC8, ARPC1B, ARPC2, ARPC5, ASCL2, ASH1L, ASPA, ATE1, AUTS2, B2M, B3GNT5, BAIAP2L1, BASP1, BBX, BCL11B,
BCOR, BHMT, BICD2, BMI1, BPNT2, BPTF, BRD7, BTAF1, BTG2, BZW1, C11orf52, C1orf210, C8orf58, CA3, CAB39, CACNB3, CALD1, CALM3, CALML4, CARNMT1, CBR3, CBX4, CCDC59, CCN1, CCN2,
CCNE2, CD164, CDC25A, CDC42EP1, CDC50A, CDC73, CDH5, CDKN1C, CDKN2B, CDS1, CEBPB, CENPI, CERS2, CERS6, CFL2, CHMP2B, CIDEA, CITED2, CLDN4, CLDN6, CLDN7, CLDND1, CLN6, CLU, CNN2,
CNOT6, COL4A1, COL4A2, COMMD3, COMMD7, COPZ2, CPD, CPN1, CREB3, CRK, CRYZ, CSDE1, CSNK1G1, CSRP1, CTSC, CUL1, CUL3, CUL4B, DAB2, DAG1, DAP, DDX3X, DDX6, DENND5A, DERL2,
DGCR8, DKK1, DLX3, DMRT1, DNAJA1, DNAJA2, DNAJB6, DNMT3B, DPPA3, DSG2, DSP, DUSP3, DUSP9, DYNC1LI2, DYNLL2, DYRK2, DYSF, E2F6, E2F7, EFNB1, EFS, EHD2, EIF1AX, EIF4G3, EIF5,
ELF3, ELOA, ELOVL1, EPC2, ERBB3, ERGIC2, ERRFI1, ESX1, ETS2, EXOC3L4, EXOC6, FAM221A, FAM90A1, FBXL19, FGFBP1, FGFR2, FHL1, FNDC3B, FOLR1, FOS, FOXN2, FUT8, FYRD1, GADD45G, GALE,
GALNT3, GATA2, GATA6, GBP2, GCLM, GFPT1, GJA1, GJB2, GJB3, GJB5, GLIPR1, GLRX, GNG10, GNG12, GRB2, GSN, GSTM1, GTF2A1, HACD1, HAND1, HBEGF, HELZ, HIC2, HIF1A, HMOX1,
HNRNPDL, HOXA1, HPSE, HS3ST1, HSDL1, HSPA1B, HSPA5, HSPB2, HSPH1, HTATSF1, ID2, IGF2-AS, IKZF5, ILK, INO80D, IQGAP1, IQSEC1, IRX2, IRX3, ITGAV, ITM2A, JAK1, JCAD, KALRN, KCNK1,
KCTD10, KCTD17, KDM1B, KIF1C, KIF3A, KLHL13, KLHL21, KLHL22, KLHL9, KMT2C, KMT5A, KPNA4, KTN1, LACTB, LACTB2, LAD1, LARP4, LAS1L, LCP1, LDLRAP1, LETMD1, LGALS1, LGALS3, LGALS9, LGALSL,
LHFPL6, LIF, LIMA1, LIMD1, LIPG, LIPH, LONRF3, LPAR1, LPGAT1, LPL, LPP, LRP2, LRPAP1, LURAP1L, LXN, LZIC, MAFK, MAP3K5, MAPK4, MAPRE1, MARVELD2, MAT2A, MBNL3, MBP, MDM2,
METRNL, MEX3B, MFN2, MGLL, MIA3, MIB1, MIP, MMD, MMP9, MORC4, MPC2, MPP1, MPZL1, MT4, MTA3, MTMR4, MTNR1B, MVP, MYC, MYH9, MYL4, MYO1C, NAB1, NAP1L1, NBEAL1,
NCKAP1, NCOA2, NDUFAF2, NFKBIZ, NIPA2, NOTCH2, NPAT, NR6A1, NRK, NUAK1, OSBPL9, OTUD1, OTX2, PALLD, PARD6B, PARD6G, PARVA, PCGF5, PCYT1A, PDCD5, PDLIM2, PEG10, PGRMC1, PHF3, PHLDA1,
PHLDA2, PHLDB2, PICALM, PIERCE1, PIK3R3, PIP5K1A, PIP5K1C, PITX2, PKNOX2, PLAC1, PLAC8, PLAT, PLEKHG1, PLET1, PLK2, PLK3, PLK4, PLS3, PMP22, PODXL, POLK, PPHLN1, PPIG, PPP1R12A, PPP2R5E,
PPP3CA, PRAG1, PRAMEF12, PRKCH, PRKCZ, PRMT2IP, PROM1, PRP4K, PRSS8, PRTG, PRXL2C, PTEN, PTP4A2, PTPN12, PURB, R3HCC1, RAB11FIP4, RAB33B, RAB3IL1, RALBP1, RAP2C, RAPGEF2, RASA1, RASSF8, RBM34,
RBM4, RBMS1, RBMS2, RBP1, RCBTB2, RCOR1, REC114, RFLNB, RHBDF1, RHOB, RHOU, RHPN2, RNF128, ROCK1, RPS6KA6, RRAGC, RRAGD, RRBP1, RSPRY1, RYK, S100A11, S100A13, S100A6, SAMD8, SAMTOR,
SATB1, SBSN, SCT, SDC4, SEMA4C, SENP1, SEPTIN4, SEPTIN8, SERPINE1, SERPINE2, SERPING1, SESTD1, SETD7, SFMBT2, SFRP2, SGCB, SH3GLB1, SHROOM4, SIN3B, SIX4, SLAMF9, SLC25A10, SLC25A24, SLC35B3, SLC38A4,
SLC40A1, SLC4A2, SLC5A1, SLC5A5, SLC9A6, SLCO4A1, SLMAP, SMCHD1, SNAI1, SNAP23, SNAP91, SNX1, SNX6, SNX7, SNX9, SORBS1, SOX7, SPARC, SPART, SRGN, SRI, STARD10, STARD8, STEEP1, STK17B,
STYX, STYXL2, SUCO, SVBP, SYNJ1, TAB2, TACSTD2, TAF13, TAF9, TAGLN, TAX1BP3, TBL1X, TCEAL9, TCF12, TDRD3, TDRP, TEAD3, TEK, TESK2, TGFA, TGM2, THAP1, THBS1, TLN1, TMCC3,
TMED2, TMED5, TMEM263, TMEM37, TMEM45B, TMEM47, TNFAIP8, TNNC1, TNNT1, TNNT3, TNRC6A, TOB2, TOGARAM1, TOP1, TPCN1, TPM1, TPM2, TPM4, TUBB6, TULP4, UBE3A, UBLCP1, UFM1, UGDH, UGP2,
UNC5B, UPF2, USP2, VAMP3, VAMP8, VCPIP1, VGLL3, VNN1, VPS37A, VSIR, WAC, WAS, WBP1L, WDFY3, WDR1, WDR26, WNK3, WNT7B, WWTR1, XIST, YAF2, ZBTB10, ZBTB35, ZC3H15, ZDHHC9,
ZFAND3, ZMPSTE24, ZNF597, ZNF667, ZSWIM8, ZWINT, ZXDA, ZXDC, ZYX

Set: mRNA_NANOG_16767105
Study: PMID:16767105
